Disease: megacystis-microcolon-intestinal hypoperistalsis syndrome
Species: Xenopus laevis
Database: Alliance of Genome Resources disease annotations
Description: A syndrome that is characterized by marked dilatation of the bladder and microcolon and decreased intestinal peristalsis.
Identifier: DOID:0060610
Synonyms: Berdon syndrome; idiopathic intestinal pseudoobstruction; infantile visceral myopathy; megacystis-microcolon-intestinal hypoperistalsis syndrome, MMIH; megaduodenum and/or megacystis; MMIH
Parent terms: is a intestinal pseudo-obstruction; is a syndrome; is a Familial Visceral Myopathy; is a Multiple Abnormalities
Evidence codes: IEA electronic annotation

Associated genes (9):
- lmod1.L (leiomodin 1 L homeolog): implicated via orthology, IEA based on LMOD1 (Hsa)
- lmod1.S (leiomodin 1 S homeolog): implicated via orthology, IEA based on LMOD1 (Hsa)
- myh11.L (myosin heavy chain 11 L homeolog): implicated via orthology, IEA based on MYH11 (Hsa)
- myh11.S (myosin heavy chain 11 S homeolog): implicated via orthology, IEA based on MYH11 (Hsa)
- myl9.L (myosin light chain 9 L homeolog): implicated via orthology, IEA based on MYL9 (Hsa)
- myl9.S (myosin light chain 9 S homeolog): implicated via orthology, IEA based on MYL9 (Hsa)
- mylk.L (myosin light chain kinase L homeolog): implicated via orthology, IEA based on MYLK (Hsa)
- mylk.S (myosin light chain kinase S homeolog): implicated via orthology, IEA based on MYLK (Hsa)
- mylkl.L (myosin light chain kinase like L homeolog): implicated via orthology, IEA based on MYLK (Hsa)
